CENPT (Homo sapiens): relations recorded in curated interaction databases

CENPT interacts with APEX1 (BioGRID) [PMID 28986522]; APP (BioGRID) [PMID 21832049]; ARGLU1 (IntAct) [PMID 30698747]; ARHGEF5 (BIND) [PMID 15604093]; BRD3 (BioGRID) [PMID 30554943]; C1QL1 (HPRD) [PMID 16169070]; CAV3 (IntAct/BioGRID) [PMID 28514442, 33961781]; CBX3 (BioGRID) [PMID 34079125]; CENPA (IntAct/BioGRID) [PMID 15009096, 16622419, 19533040, 34079125]; CENPM (BioGRID) [PMID 16622419]; CENPO (IntAct/BioGRID) [PMID 26496610]; CENPQ (IntAct/BioGRID) [PMID 26496610]; CENPS (IntAct/BioGRID) [PMID 22304917, 24522885, 24699063]; CENPU (IntAct/BioGRID) [PMID 21454580, 26496610]; CENPW (IntAct/BioGRID) [PMID 19533040, 22304917, 23926101, 25775162, 33961781]; CENPX (IntAct) [PMID 22304917]; COPS5 (BioGRID) [PMID 23926101]; DCAF4 (BioGRID) [PMID 37689310]; DHX29 (IntAct/BioGRID) [PMID 16169070]; ESR1 (BIND) [PMID 15604093]; H2BC10 (IntAct/BioGRID) [PMID 25281560, 34079125]; H2BC4 (IntAct/BioGRID) [PMID 25281560, 34079125]; H2BC6 (IntAct/BioGRID) [PMID 25281560, 34079125]; H2BC7 (IntAct/BioGRID) [PMID 25281560, 34079125]; H2BC8 (IntAct/BioGRID) [PMID 25281560, 34079125].
CENPT interacts with H3-3A (BioGRID) [PMID 36089195]; H3-3B (BioGRID) [PMID 36089195]; H3C1 (BioGRID) [PMID 25775162]; H3C10 (BioGRID) [PMID 25775162]; H3C11 (BioGRID) [PMID 25775162]; H3C12 (BioGRID) [PMID 25775162]; H3C2 (BioGRID) [PMID 25775162]; H3C3 (BioGRID) [PMID 25775162]; H3C4 (BioGRID) [PMID 25775162]; H3C6 (BioGRID) [PMID 25775162]; H3C7 (BioGRID) [PMID 25775162]; H3C8 (BioGRID) [PMID 25775162]; ITGB3BP (IntAct/BioGRID) [PMID 26496610]; KCNE3 (BioGRID) [PMID 33961781]; NOP56 (BioGRID) [PMID 34079125]; NR5A2 (BIND) [PMID 15604093]; NUP43 (BioGRID) [PMID 37689310]; PAWR (BIND) [PMID 15604093]; PPCDC (IntAct/HPRD) [PMID 16169070]; RIGI (BioGRID) [PMID 32513696]; RPL28 (BioGRID) [PMID 33961781]; RPL36 (BioGRID) [PMID 33961781]; SMC5 (IntAct) [PMID 36373674]; SNCB (IntAct/HPRD) [PMID 16169070]; SNRNP40 (BioGRID) [PMID 37689310].
CENPT interacts with SPC24 (IntAct) [PMID 23334297]; SPC25 (IntAct) [PMID 23334297]; SRSF5 (BioGRID) [PMID 33961781]; TCEA2 (IntAct/BioGRID/HPRD) [PMID 16169070]; TRIM25 (BioGRID) [PMID 29117863]; ZBTB47 (BioGRID) [PMID 33961781]; ZRANB1 (BioGRID) [PMID 35944360].
CENPT is in a complex with CENPA (CORUM) [PMID 27499292]; CENPB (CORUM) [PMID 27499292]; CENPC (IntAct/CORUM) [PMID 14681455, 16622419, 18007590, 18097444, 27499292, 36085283]; CENPH (IntAct/CORUM) [PMID 14681455, 16622419, 18007590, 18097444, 27499292, 36085283]; CENPI (IntAct/CORUM) [PMID 14681455, 18007590, 18097444, 27499292, 36085283]; CENPK (IntAct/CORUM) [PMID 14681455, 16622419, 18007590, 18097444, 36085283]; CENPL (IntAct/CORUM) [PMID 14681455, 16622419, 18007590, 18097444, 27499292, 36085283]; CENPM (IntAct/CORUM) [PMID 14681455, 16622419, 18007590, 18097444, 36085283]; CENPN (IntAct/CORUM) [PMID 14681455, 16622419, 18007590, 18097444, 27499292, 36085283]; CENPO (IntAct/CORUM) [PMID 14681455, 16622419, 18007590, 18097444, 36085283]; CENPP (IntAct/CORUM) [PMID 14681455, 16622419, 18007590, 18097444, 36085283]; CENPQ (IntAct/CORUM) [PMID 14681455, 16622419, 18007590, 18097444, 36085283]; CENPS (IntAct/CORUM) [PMID 14681455, 16622419, 18007590, 18097444, 22304917, 36085283]; CENPU (IntAct/CORUM) [PMID 14681455, 16622419, 18007590, 18097444, 36085283]; CENPW (IntAct/CORUM) [PMID 14681455, 18007590, 18097444, 22304917, 36085283]; CENPX (IntAct/CORUM) [PMID 14681455, 18007590, 18097444, 22304917, 36085283]; H2AC1 (CORUM) [PMID 27499292]; H2BC3 (CORUM) [PMID 27499292]; H4C1 (CORUM) [PMID 27499292]; H4C11 (CORUM) [PMID 27499292]; H4C12 (CORUM) [PMID 27499292]; H4C13 (CORUM) [PMID 27499292]; H4C14 (CORUM) [PMID 27499292]; H4C15 (CORUM) [PMID 27499292]; H4C16 (CORUM) [PMID 27499292].
CENPT is in a complex with H4C2 (CORUM) [PMID 27499292]; H4C3 (CORUM) [PMID 27499292]; H4C4 (CORUM) [PMID 27499292]; H4C5 (CORUM) [PMID 27499292]; H4C6 (CORUM) [PMID 27499292]; H4C8 (CORUM) [PMID 27499292]; H4C9 (CORUM) [PMID 27499292]; HJURP (CORUM) [PMID 27499292]; ITGB3BP (IntAct/CORUM) [PMID 14681455, 16622419, 18007590, 18097444, 36085283]; RSF1 (CORUM) [PMID 27499292]; SSRP1 (CORUM) [PMID 27499292]; SUPT16H (CORUM) [PMID 27499292].